Organism: Arabidopsis thaliana
Source: Gene Ontology annotations
Aspect: cellular component
Evidence codes: EXP inferred from experiment; IDA direct assay; IEA electronic annotation

Genes annotated directly (2):
- SRC2 (soybean gene regulated by cold-2): located in, EXP PMID:16227454; IEA
- PAH1 (Lipin family protein): located in, IDA PMID:21493745

Genes annotated directly: located in, IEA (7):
AT1G22670 AT1G35625 AT1G35630 AT1G71980 AT4G09560 RMR1 VAP27-1

GO term: protein storage vacuole membrane
The lipid bilayer surrounding a protein storage vacuole.
Identifier: GO:0032586
Parent terms: is a plant-type vacuole membrane; part of protein storage vacuole
